Robo4 and VEGF Signaling Pathways Crosstalk
Mus musculus, miEAA, miRPathDB WikiPathways mature

microRNAs (10):
mmu-miR-106a-5p, mmu-miR-20b-5p, mmu-miR-93-5p, mmu-miR-146a-5p, mmu-miR-29b-3p, mmu-miR-499-5p, mmu-miR-17-3p, mmu-miR-126a-3p, mmu-miR-20a-5p, mmu-miR-16-5p
